Transcription factor: RFX8 (regulatory factor X8)
Species: Homo sapiens
Database: ChEA3 tissue library, adipose
Content: genes co-expressed with the factor in samples of this tissue

Co-expressed genes (300):
CTD-2375G15.1, ITPR3, ITGB3, RP11-100E13.3, RP11-541M12.3, H1-1, H3C3, H1-5, H3C2, H2AC16, ETV1, SACS, ADAMTSL1, RP11-420B22.2, H2BC14, H3C11, H2AC4, IFNE, NTSR1, PSD3, H2AC8, AHNAK2, H2AC17, SLC7A14, H2BC13,
ANKRD33, SLC35E4, DCBLD2, CNIH3, RP11-253M7.3, H4C4, CIT, H2AC14, CTBP2P8, CEP170, HGF, H2BC10, RP1-34B20.21, SPRED1, MYO1B, RP11-108A14.2, H2AC13, BRCA2, SYNJ2, RPSAP52, RP11-95P9.1, RP11-432B6.1, H2AC11, H4C1, CTD-2194F4.2,
MTCL1, H2BC3, RASSF8, H2BC17, TUBB3, CLDN11, H2BC11, HS3ST3A1, RP11-792A8.3, FAM180A, H3C12, H2AC12, RP11-381E24.4, H2AC15, H3C1, NT5E, PAMR1, H2AC19, ADAMTS14, RIN1, ATP8B2, NAGS, PLEKHG4, NEK10, PLEC,
RP11-756P10.1, H2AC21, CSMD2, ASPM, ADAMTS6, RP1-305G21.1, H4C3, BARD1, H4C2, IL13RA2, HMGA2, H3C7, FZD1, SLC6A15, SLC9A7, CD109, LSM1P1, AXL, FAM216B, TRIO, MYO1E, PRRX1, GPRIN1, CLDN20, SDC1,
RP11-21M7.2, RP11-81B10.2, SCARA3, H4C13, SIPA1L3, FJX1, RP11-123C21.3, KNL1, GRIK1, PDGFRA, H4C6, PTGES3P5, TMEM158, ALK, PLXNA1, GLYATL1P2, H2BC5, PGAM1P7, INSYN2B, H3C13, FER1L6, DNMT3B, GVINP2, BDKRB2, STEAP3,
SP8, CIP2A, ITGA10, PCDHGC5, PRKDC, C10orf55, APOBEC4, CLIP2, BRINP1, MRAP2, HELLS, FAM204CP, RALGPS2, DPP4, SLC26A1, INA, POLQ, GPR68, SSX2IP, SOCS5, RPEP1, RP11-5N19.3, COLEC12, HMCN1, MAP1LC3BP1,
UTP25, FERMT1, COL6A3, SNED1, AHRR, KCNV2, NEIL3, SLC35F2, SPC24, PHLDA1, PAQR3, H3C8, KY, DYNLT4, RPL36AP41, NIBAN2, LTBP2, BLID, LAMA1, SLC4A7, H2AC20, SOCS6, STX1A, ANKRD28, NGEF,
H2BC4, H1-4, POLE2, KIF14, H4C11, KRT18P63, RP11-797J4.1, FSCN1, IFNWP19, MYOF, C17orf78, RGS17, RP11-494K3.2, H2AC7, HSD3B7, VCAN, GCN1, RPLP1P13, FOXL1, TMEM132B, RP11-506H20.2, ANGPTL3, TSHZ3, KIAA1549L, H1-3,
CDCP1, ZSCAN23, AC004945.1, CH17-472G23.1, RP11-3K24.3, BRIP1, RP11-17G11.1, TUBB8P1, FRMD6, UBE2D3P3, WDHD1, CDCA2, NIBAN1, SLC43A3, COPG1, BNC2, KIF18A, MAP1A, HS3ST3B1, EXO1, TTK, RP11-1060J15.3, BMAL2, COL13A1, NCAPG,
STC1, TGIF2P1, CENPE, RP1-290F12.3, CENPF, ARHGAP22, PPFIBP1, PLIN3, RP11-40B20.1, KCND2, MAP4K4, RP11-709A23.2, UGDH, RP11-136F16.2, FBXO5, FRMD5, SP9, ACVRL1, RP11-210N13.1, SLC25A39P1, TICRR, TBX3, LGR6, ETV5, CAMK2D,
H2AC6, SCFD2, IPO5, IQGAP3, ACP7, MVP, STT3B, FLNC, MYO9B, ACP3, SH3PXD2B, HDLBP, NCS1, ZNF8-ERVK3-1, MSANTD3, DOCK10, CNGA3, PLCB3, GREM2, DSEL, SLC35F4, AC005086.3, ITGA5, RP4-597J3.1, RP11-44N12.4,
ATP8B1, MMP16, POLR3A, DNAJC13, KNTC1, FANCA, RP11-395C17.1, HASPIN, CTSL, LTBP1, RP11-28O3.1, PRELID3BP8, ZNF730, RPS20P15, KIF15, C1GALT1, ORC1, SLC34A3, TMEM92, TPBG, HSPE1P26, AC007279.2, F2RL1, RNF182, RP11-235P11.1
